# diplotene progression during oogenesis variant WBPhenotype:0001947

Organism: Caenorhabditis elegans
Source: WormEnrichr library RNAi Phenotypes WormBase 2018
Set type: genes associated with a phenotype

Genes (51):
rbx-1 vha-10 lmn-1 hsp-90 uaf-2 eef-2 ifet-1 ify-1 bcas-2 pas-3 iff-1 prp-38 eif-3.D rpb-2 rog-1 szy-4 rnr-2 cgh-1 bud-31 F38A1.8 C37C3.2 eif-3.E perm-2 srpa-68 stt-3
F45G2.8 nars-1 rnr-1 sca-1 nud-1 fars-1 F21D5.7 pab-1 atln-1 kin-19 gld-2 rars-1 mrg-1 T11G6.5 syf-1 ima-3 bud-13 npp-10 lin-45 sna-3 snr-1 ccf-1 rpc-2 pars-1 gpb-1
knl-2
